Organism: Homo sapiens
Source: Harmonizome dataset Pathway Commons Protein-Protein Interactions
Set type: interacting protein
Association: protein-protein associations from low-throughput or high-throughput protein-protein interaction data
Measurement: association by data aggregation

Genes (155):
APMAP, SLC3A2, P3H1, EPHB2, ERO1A, ITGB1, ECE1, BTD, ASAH1, ANK1, CSPG4, GBA1, LNPEP, AP2M1, NCAN, CD276, HYOU1, RPS6KA5, FKBP10, PIGS, GLMP, DAG1, RPS6KA6, NOMO1, DNM3,
GNAI2, ITGA3, DNM2, GNS, GAA, PIGR, UBC, PRKCA, RPS6KA4, TUBB4A, PIGT, TPP1, P4HA1, SCARB2, NUP210, COL5A1, HLA-A, RPS6KA3, MSN, CD36, HSPA13, ATP6AP1, RANBP9, EZR, SETD3,
DSG2, CSNK2A2, DSG1, CRTAP, NCSTN, EMC1, FBXO6, LGALS3BP, CD55, MPZL1, RPS6KA2, LAMA5, FKBP9, TFRC, M6PR, BSG, CANX, CTSD, TMX3, P4HB, SUMF1, RABGEF1, VPS37C, CD109, CSNK2A1,
ADGRE5, SGSH, ITGA5, PSAP, VTN, POFUT4, NPC1, ITGAV, TXNDC15, TPBG, LAMP1, TSPEAR, JCHAIN, PPFIA3, LAMC1, DNM1, LGALS3, A2M, IGF2R, SSR1, CD59, PLOD1, RAB10, CPM, NUMB,
LAMP2, CSNK2B, STT3A, ENG, TUBB, SEL1L, SERPINA1, DNASE2, COLGALT1, ADNP, SRC, PLA2G15, DPP7, TREML2, PLOD3, RPS6KA1, SIAE, FBN1, CLPTM1, BTN2A1, CD44, ATP1B3, GUSB, STOM, CNTN1,
RDX, AP2A1, MAPK1, NCAM1, GAPDH, PPT1, MAN2B1, CLN5, PEA15, ANK2, ACP2, SUN2, HEXA, FOLR1, P4HTM, NCEH1, PDIA6, EYS, PROCR, PCYOX1, MARCKS, SCARB1, CNTN2, NRP1, PLXNB2,
STT3B, PLOD2, PODXL2, SLC1A5, CLU

Gene list: L1CAM
L1 cell adhesion molecule. The protein encoded by this gene is an axonal glycoprotein belonging to the immunoglobulin supergene family. The ectodomain, consisting of several immunoglobulin-like domains and fibronectin-like repeats (type III), is linked via a single transmembrane sequence to a conserved cytoplasmic domain. This cell adhesion molecule plays an important role in nervous system development, including neuronal migration and differentiation. Mutations in the gene cause X-linked neurological syndromes known as CRASH (corpus callosum hypoplasia, retardation, aphasia, spastic paraplegia and hydrocephalus). Alternative splicing of this gene results in multiple transcript variants, some of which include an alternate exon that is considered to be specific to neurons. [provided by RefSeq, May 2013] (NCBI Entrez Gene Database, 3897)
Link: http://www.ncbi.nlm.nih.gov/gene/3897
